TFDP2 (transcription factor Dp-2)
Homo sapiens, ChEA3, GTEx co-expression library

Content: the 300 genes whose expression follows the factor's most closely across GTEx samples

Co-expressed genes (300):
KLHL11, TLK2, CUL1, NBR1, HCFC2, KATNA1, RNF139, YBX1, BRAP, TRIP12, CEP350, PCM1, ZNF677, GID4, DRG1, DNAJC21, THUMPD3, GIGYF2, TMEM202-AS1, DCAF5, NKAPL, PSMF1, C8orf88, SETD9, IPO5,
INCA1, SFMBT1, ZFP91, DCAF10, ATP23, ZNF829, HOMEZ, IK, SPATA24, FBXO25, SAP130, MROH8, NUP98, CUL3, DHX57, DCAF1, MTNAP1, ZBTB20, LINC02175, AKAP1, SPATA25, KIAA0586, OSER1, WDR53, RNF38,
USP37, FAF1, POLR2D, NDUFV2-AS1, CCDC91, PKDREJ, CDKL3, FAM220A, IFT70A, ZNF628, ANKAR, GKAP1, DDX20, IFT74, YPEL1, DCUN1D1, GPR135, VCF1, USP25, TEX56P, BAG6, SYNJ2BP, ATP1A4, XRRA1, KAT7,
ZFAND4, IHO1, LINC00654, C1orf56, CCDC192, AKR1E2, PLAAT1, SPESP1, MED26, NFATC3, MISFA, TSSK4, BOLL, LCA5L, MLF1, PSME4, ZC3H14, CCSER2, UBBP4, SPMIP4, ACTRT3, ALMS1, PKD2L2, C11orf65, TBP,
NAA11, COIL, CATSPER3, PIPSL, NUP155, SWT1, AFG1L, ZCWPW2, ATP6V1E2, RAD17, NDUFAF7, CCDC63, GTF2A2, ARIH1, CRAT, CCT6B, CATSPERT, SENP1, IQUB, ERCC4, YBEY, ATRIP, KDM4D, RNF126P1, TRMT1L,
KLHL10, PPM1G, CCDC197, MKRN2, WDR62, AGBL3, CCDC121, NEK10, FANCM, LRRIQ3, WBP11, CCDC87, ATP8B5P, TXNRD3, RNF32, TUBG1, FAM186B, ABHD1, MRGBP, CCDC89, ATG9A, DYRK3, ZNF766, C16orf95, MAEL,
KIF24, ALKBH3-AS1, CIMAP1D, SPATA31G1, PABPC3, TULP2, PP2D1, NSUN4, CCDC158, ST7-OT4, SPACA1, GTSF1, JHY, DYNC2I1, CCDC7, PRKAR2A-AS1, ERVW-1, TTLL5, PIH1D2, FAM228A, ZC2HC1C, SOX30, AGBL5, ADAD1, EFCAB6,
MEX3C, MEIOC, C22orf23, CALR3, ZFAND3, C19orf44, AKAP3, ACR, SPATA31F1, ST7L, REC114, ZNF570, DEUP1, DYNLT2, ADAM29, FBXO24, EQTN, AKNAD1, ZSCAN5A, RGS22, NT5C1B, SLC9B1, DDI1, PIAS2, LYAR,
MROH5, ASXL2, CCDC126, CCDC116, ACRV1, TTC12, GK2, NUP88, PHF7, CHCT1, BOD1L2, MFF, ZC3H11D, ADAM32, RGMB-AS1, PPP1R2B, CFAP97D1, SAXO1, DYRK4, ODF2, SUN3, TPD52L3, ZPBP, ZNF546, TMCO2,
SPACA7, PRSS54, IL13, ZNF541, KIF9, CXorf58, LYZL2, SPATA4, ADAM21, ZNRF4, TSPYL5, FTMT, KDM1A, CCIN, PGK2, FAM217A, TCP11, CEP85L, PFN4, SPATA46, LINC01304, RPL10L, CIMIP4, EIF4ENIF1, CCER1,
FBXW5, KRABD1, CABYR, TMX4, CT62, FAM221B, LYZL1, CCDC27, FNDC11, RNF148, SLC6A16, USP42, IGSF11-AS1, EID3, ACRBP, USP32, ERICH2, KIF2C, TBC1D21, PAPOLB, ART5, TSBP1, ZKSCAN2, RGSL1, LRRC52,
CDKN3, AURKC, HSPA1L, CCDC110, LINC02901, PDCL2, ACTL7B, PLCZ1, ASB17, TEX38, ADAM30, COX8C, SUN5, SMG7-AS1, TEX55, ROPN1, MROH2B, CATSPERE, HSF5, TSACC, TOMM20L, YBX2, KIF2B, DAB1-AS1, ACTL7A
